Methanocaldococcus jannaschii DSM 2661: curated Gene Ontology annotations (part 2 of 2)
Source: UniProt-GOA
Evidence codes: EXP inferred from experiment; IDA direct assay; IMP mutant phenotype; IPI physical interaction; ISS sequence or structural similarity; NAS non-traceable author statement; TAS traceable author statement

RNA ligase (GTP) activity (molecular function, GO:0170057)
- rtcB (tRNA-splicing ligase RtcB): enables, ISS

S-adenosyl-L-methionine binding (molecular function, GO:1904047)
- hcgC: enables, IDA PMID:27391308

S-adenosylhomocysteine deaminase activity (molecular function, GO:0050270)
- dadD: enables, EXP PMID:24375099; enables, EXP PMID:25917907

S-adenosylmethionine-dependent methyltransferase activity (molecular function, GO:0008757)
- trmY: enables, IDA PMID:22274954; enables, IDA PMID:22274953

Sep-tRNA:Cys-tRNA synthase activity (molecular function, GO:0043766)
- pscS (O-phospho-L-seryl-tRNA:Cys-tRNA synthase): enables, EXP PMID:15790858

UDP-N-acetyl-D-mannosamine dehydrogenase activity (molecular function, GO:0089714)
- wecC (UDP-N-acetyl-D-mannosamine dehydrogenase): enables, ISS

UDP-N-acetylglucosamine diphosphorylase activity (molecular function, GO:0003977)
- glmU (Bifunctional protein GlmU): enables, IDA PMID:18263721

XTP diphosphatase activity (molecular function, GO:0036222)
- MJ0226: enables, IDA PMID:11452035; enables, EXP PMID:10404228

acetate-CoA ligase (ADP-forming) activity (molecular function, GO:0043758)
- MJ0590 (Acetate--CoA ligase [ADP-forming]): enables, EXP PMID:11790732

acetyl-CoA C-acetyltransferase activity (molecular function, GO:0003985)
- MJ1549 (Acetyl-CoA acetyltransferase): enables, ISS

aconitate hydratase activity (molecular function, GO:0003994)
- hacB: enables, IMP PMID:20170198

adenosine deaminase activity (molecular function, GO:0004000)
- dadD: enables, EXP PMID:24375099

adenosylcobinamide kinase activity (molecular function, GO:0043752)
- cobY: NOT enables, IDA PMID:19489548

adenosylmethionine decarboxylase activity (molecular function, GO:0004014)
- speH (S-adenosylmethionine decarboxylase proenzyme): enables, EXP PMID:11073910

adenylate cyclase activity (molecular function, GO:0004016)
- MJ0240 (Putative adenylate cyclase MJ0240): enables, ISS

agmatinase activity (molecular function, GO:0008783)
- speB (Agmatinase): enables, EXP PMID:22439800

aminoacyl-tRNA deacylase activity (molecular function, GO:0002161)
- thrS: enables, IDA PMID:15240874
- alaS (Alanine--tRNA ligase): enables, IDA PMID:14663147

archaeosine synthase activity (molecular function, GO:0002948)
- arcS: enables, EXP PMID:20129918

aspartate 1-decarboxylase activity (molecular function, GO:0004068)
- mfnA: enables, IDA PMID:24891443

beta-ribofuranosylaminobenzene 5'-phosphate synthase activity (molecular function, GO:0043793)
- MJ1427 (Beta-ribofuranosylphenol 5'-phosphate synthase): enables, EXP PMID:15262968; enables, EXP PMID:21634403

box C/D sno(s)RNA binding (molecular function, GO:0034512)
- rpl7ae: enables, IMP PMID:11842104

carbamoyl-phosphate synthase (ammonia) activity (molecular function, GO:0004087)
- carB2 (Carbamoyl phosphate synthase large chain, C-terminal section): enables, ISS
- carB1 (Carbamoyl phosphate synthase large chain, N-terminal section): enables, ISS

carbamoyl-phosphate synthase (glutamine-hydrolyzing) activity (molecular function, GO:0004088)
- carB2: enables, ISS
- carB1: enables, ISS

carbonate dehydratase activity (molecular function, GO:0004089)
- MJ0304 (Probable carbonic anhydrase): enables, ISS

chorismate mutase activity (molecular function, GO:0004106)
- aroQ: enables, IDA PMID:9665711

class I DNA-(apurinic or apyrimidinic site) endonuclease activity (molecular function, GO:0140078)
- ogg (8-oxoguanine DNA glycosylase/AP lyase): enables, EXP PMID:19446526; enables, EXP PMID:10521423

cobinamide phosphate guanylyltransferase activity (molecular function, GO:0008820)
- cobY: enables, IDA PMID:19489548

coenzyme F420-0:L-glutamate ligase activity (molecular function, GO:0052618)
- cofE (Coenzyme F420:L-glutamate ligase): enables, IDA PMID:12911320

coenzyme F420-2 alpha-glutamyl ligase activity (molecular function, GO:0043774)
- cofF (Coenzyme gamma-F420-2:alpha-L-glutamate ligase): enables, IDA PMID:12909715

coenzyme F420H2 oxidase activity (molecular function, GO:0052765)
- fprA (Coenzyme F420H(2) oxidase): enables, ISS

coenzyme-B sulfoethylthiotransferase activity (molecular function, GO:0050524)
- mcrB: enables, ISS
- mrtG (Methyl-coenzyme M reductase II subunit gamma): enables, ISS
- mcrA: enables, ISS
- mcrG: enables, ISS
- mrtA (Methyl-coenzyme M reductase II subunit alpha): enables, ISS
- mrtB (Methyl-coenzyme M reductase II subunit beta): enables, ISS

cytidine kinase activity (molecular function, GO:0043771)
- MJ0406 (Nucleoside kinase): enables, EXP PMID:17021658

dCTP deaminase (dUMP-forming) activity (molecular function, GO:0033973)
- dcd (dCTP deaminase, dUMP-forming): enables, EXP PMID:12538648; enables, EXP PMID:12670946

dITP diphosphatase activity (molecular function, GO:0035870)
- MJ0226: enables, IDA PMID:11452035

dUTP diphosphatase activity (molecular function, GO:0004170)
- dut (Deoxyuridine 5'-triphosphate nucleotidohydrolase): enables, EXP PMID:12538648; enables, EXP PMID:12670946

diaminopimelate decarboxylase activity (molecular function, GO:0008836)
- lysA (Diaminopimelate decarboxylase): enables, EXP PMID:12429091

dihydromethanopterin reductase activity (molecular function, GO:0044684)
- dmrX: enables, EXP PMID:23995635

dihydropteroate synthase activity (molecular function, GO:0004156)
- MJ0107 (Uncharacterized protein MJ0107): NOT enables, IDA PMID:10426953

endopeptidase activity (molecular function, GO:0004175)
- psmB: enables, IDA PMID:10692374
- psmA: enables, IDA PMID:10692374

ferrous iron binding (molecular function, GO:0008198)
- mptA: enables, IDA PMID:17497938
- arfB: enables, IDA PMID:19309161

formate dehydrogenase (coenzyme F420) activity (molecular function, GO:0043794)
- fdhA (F420-dependent formate dehydrogenase subunit alpha): enables, ISS
- fdhB (F420-dependent formate dehydrogenase subunit beta): enables, ISS

fructose 1,6-bisphosphate 1-phosphatase activity (molecular function, GO:0042132)
- MJ0917: enables, EXP PMID:16192277

fructose-bisphosphate aldolase activity (molecular function, GO:0004332)
- MJ1585 (Fructose-bisphosphate aldolase/6-deoxy-5-ketofructose 1-phosphate synthase): enables, IDA PMID:17014089

glucosamine-1-phosphate N-acetyltransferase activity (molecular function, GO:0019134)
- glmU: enables, IDA PMID:18263721

glucose-6-phosphate isomerase activity (molecular function, GO:0004347)
- pgi (Glucose-6-phosphate isomerase): enables, IDA PMID:14655001

glutamine synthetase activity (molecular function, GO:0004356)
- glnA: enables, EXP PMID:11571143

glutathione-disulfide reductase (NADPH) activity (molecular function, GO:0004362)
- MJ0581 (Thioredoxin): NOT enables, ISS

glycerol-3-phosphate cytidylyltransferase activity (molecular function, GO:0047348)
- ribL: NOT enables, IDA PMID:20822113

glycine-tRNA ligase activity (molecular function, GO:0004820)
- glyS (Glycine--tRNA ligase): enables, ISS

glycyl-radical enzyme activating activity (molecular function, GO:0043364)
- MJ1227 (Putative glycyl-radical enzyme activating enzyme MJ1227): enables, ISS
- MJ1632 (Putative glycyl-radical enzyme activating enzyme MJ1632): enables, ISS
- MJ0021 (Putative glycyl-radical enzyme activating enzyme MJ0021): enables, ISS

guanosine kinase activity (molecular function, GO:0106366)
- MJ0406: enables, EXP PMID:17021658

hexulose-6-phosphate synthase activity (molecular function, GO:0043801)
- fae-hps (Bifunctional enzyme Fae/Hps): enables, EXP PMID:16237021

homoaconitate hydratase activity (molecular function, GO:0004409)
- hacB: enables, EXP PMID:18765671
- hacA (Methanogen homoaconitase large subunit): enables, EXP PMID:18765671

homocitrate synthase activity (molecular function, GO:0004410)
- aksA: enables, EXP PMID:9665716

homoisocitrate dehydrogenase activity (molecular function, GO:0047046)
- aksF: enables, EXP PMID:18765671; enables, EXP PMID:10940051

homoserine dehydrogenase activity (molecular function, GO:0004412)
- hom: enables, ISS

hydrolase activity, acting on carbon-nitrogen (but not peptide) bonds, in linear amides (molecular function, GO:0016811)
- arfB: enables, IDA PMID:19309161

identical protein binding (molecular function, GO:0042802)
- corA (Cobalt/magnesium transport protein CorA): enables, IPI with UniProtKB:Q58439 PMID:23091000
- MJ0057 (Na(+)/H(+) antiporter 1): enables, IPI with UniProtKB:Q60362 PMID:21151096
- aroQ: enables, IMP PMID:15322276; enables, IMP PMID:9506949; enables, IDA PMID:9665711
- mre11 (DNA double-strand break repair protein Mre11): enables, IPI with UniProtKB:Q58719 PMID:25107472
- MJ0285: enables, IPI with UniProtKB:Q57733 PMID:16084388; enables, IDA PMID:9707123
- mptA: enables, IDA PMID:17497938
- MJ1142 (Putative arsenical pump-driving ATPase): enables, IPI with UniProtKB:Q58542 PMID:22124326

inosine kinase activity (molecular function, GO:0008906)
- MJ0406: enables, IDA PMID:17021658

iron ion binding (molecular function, GO:0005506)
- thi4: enables, IDA PMID:26928142

lactaldehyde dehydrogenase (NAD+) activity (molecular function, GO:0008911)
- MJ1411 (Lactaldehyde dehydrogenase): enables, IDA PMID:16585745

magnesium ion binding (molecular function, GO:0000287)
- MJ0406: enables, IDA PMID:16929110

maleate hydratase activity (molecular function, GO:0050075)
- hacB: enables, EXP PMID:18765671
- hacA: enables, EXP PMID:18765671

manganese ion binding (molecular function, GO:0030145)
- cas4: enables, ISS

molecular adaptor activity (molecular function, GO:0060090)
- srp54 (Signal recognition particle 54 kDa protein): enables, EXP PMID:26051119

nucleoside kinase activity (molecular function, GO:0019206)
- MJ0406: enables, IDA PMID:17021658

ornithine cyclodeaminase activity (molecular function, GO:0008473)
- MJ1480 (Ornithine cyclodeaminase): enables, ISS

oxidoreductase activity, acting on the CH-NH group of donors (molecular function, GO:0016645)
- dmrX: enables, IDA PMID:23995635

oxidoreductase activity, acting on the CH-OH group of donors, NAD or NADP as acceptor (molecular function, GO:0016616)
- arfC: enables, IDA PMID:18671734; enables, IDA PMID:16730025; enables, IDA PMID:11889103

peptide chain release factor N(5)-glutamine methyltransferase activity (molecular function, GO:0102559)
- mtq2 (Release factor glutamine methyltransferase Mtq2): enables, ISS

peptidyl-prolyl cis-trans isomerase activity (molecular function, GO:0003755)
- MJ0825 (Long-type peptidyl-prolyl cis-trans isomerase): enables, ISS
- MJ0278: enables, ISS

phospholactate guanylyltransferase activity (molecular function, GO:0043814)
- cofC: enables, IDA PMID:18260642; NOT enables, IDA PMID:18260642

phosphomannomutase activity (molecular function, GO:0004615)
- manB (Phosphomannomutase): enables, IDA PMID:17014089

phosphopantothenate--cysteine ligase activity (molecular function, GO:0004632)
- coaBC (Coenzyme A biosynthesis bifunctional protein CoaBC): enables, EXP PMID:16371361

phosphopantothenoylcysteine decarboxylase activity (molecular function, GO:0004633)
- coaBC: enables, EXP PMID:16371361

precorrin-2 dehydrogenase activity (molecular function, GO:0043115)
- MJ0140: enables, ISS

protein binding (molecular function, GO:0005515)
- rpo11 (DNA-directed RNA polymerase subunit Rpo11): enables, IPI with UniProtKB:Q57648 PMID:9837983
- pscS: enables, IPI with UniProtKB:Q59054 PMID:18425141
- rpl7ae: enables, IPI with UniProtKB:Q58105 PMID:19745151
- glnK1: enables, IPI with UniProtKB:Q58739 PMID:17203075
- MJ0694 (Uncharacterized NOP5 family protein MJ0694): enables, IPI with UniProtKB:P54066 PMID:19745151
- rpo3 (DNA-directed RNA polymerase subunit Rpo3): enables, IPI with UniProtKB:Q57832 PMID:9837983
- spt4 (Transcription elongation factor Spt4): enables, IPI with UniProtKB:Q57818 PMID:19000817
- truB (Probable tRNA pseudouridine synthase B): enables, IPI with UniProtKB:P81303 PMID:16286935
- rpo1N (DNA-directed RNA polymerase subunit Rpo1N): enables, IPI with UniProtKB:Q3V4R7 PMID:27882920
- sepS (O-phosphoserine--tRNA(Cys) ligase): enables, IPI with UniProtKB:Q59072 PMID:18425141
- nop10 (Ribosome biogenesis protein Nop10): enables, IPI with UniProtKB:Q57612 PMID:16286935
- spt5 (Transcription elongation factor Spt5): enables, IPI with UniProtKB:Q57839 PMID:19000817
- amt2 (Ammonium transporter Amt2): enables, IPI with UniProtKB:Q60381 PMID:17203075

protein dimerization activity (molecular function, GO:0046983)
- glyS: enables, ISS
- arfC: enables, IDA PMID:16730025

protein homodimerization activity (molecular function, GO:0042803)
- MJ1009: enables, ISS
- hacB: enables, IDA PMID:20170198
- ribL: enables, IDA PMID:20822113
- nep1 (Ribosomal RNA small subunit methyltransferase Nep1): enables, IDA PMID:18208838
- mptA: enables, IDA PMID:17497938
- arfB: enables, IDA PMID:19309161

protein-arginine C-methyltransferase activity (molecular function, GO:0035244)
- MJ0841 ([Methyl coenzyme M reductase]-L-arginine C-5-methyltransferase): enables, ISS

protein-disulfide reductase activity (molecular function, GO:0015035)
- MJ0581: enables, ISS

pseudouridine synthase activity (molecular function, GO:0009982)
- pus10: enables, IDA PMID:18952823

pyridinol guanylyltransferase activity (molecular function, GO:0160298)
- hcgB: enables, IDA PMID:24249552

pyridoxal phosphate binding (molecular function, GO:0030170)
- mfnA: enables, IDA PMID:15715981
- dapL: enables, IDA PMID:20418392

rRNA (pseudouridine) methyltransferase activity (molecular function, GO:0070037)
- nep1: enables, IDA PMID:20047967

rRNA binding (molecular function, GO:0019843)
- nep1: enables, IDA PMID:20047967

ribonucleoside triphosphate phosphatase activity (molecular function, GO:0017111)
- MJ0261 (Probable inosine/xanthosine triphosphatase): enables, ISS

ribose phosphate diphosphokinase activity (molecular function, GO:0004749)
- prs (Ribose-phosphate pyrophosphokinase): enables, EXP PMID:16288921

single-stranded DNA 5'-3' DNA exonuclease activity (molecular function, GO:0045145)
- cas4: enables, ISS
- rnj: enables, IDA PMID:21955587

site-specific DNA-methyltransferase (adenine-specific) activity (molecular function, GO:0009007)
- MJECL42 (Type I restriction enzyme MjaIX methylase subunit): enables, ISS
- MJ1220 (Type I restriction enzyme MjaVIII methylase subunit): enables, ISS
- MJ0132 (Type I restriction enzyme MjaVII methylase subunit): enables, ISS

small molecule binding (molecular function, GO:0036094)
- MJ0480 (Uncharacterized protein MJ0480): enables, EXP PMID:26256539

sulfite reductase (coenzyme F420) activity (molecular function, GO:0052806)
- fsr (Coenzyme F420-dependent sulfite reductase): enables, EXP PMID:16048999

sulfopyruvate decarboxylase activity (molecular function, GO:0050545)
- comA (Phosphosulfolactate synthase): enables, IDA PMID:11830598
- comE: enables, IDA PMID:10940029
- comC: enables, IDA PMID:10850983
- comD: enables, IDA PMID:10940029
- comB (2-phosphosulfolactate phosphatase): enables, IDA PMID:11589710

tRNA (cytidine(32)-2'-O-ribose)-methyltransferase activity (molecular function, GO:0106339)
- trmJ: enables, ISS

tRNA (cytidine-N5)-methyltransferase activity (molecular function, GO:0016428)
- trm4: enables, IDA PMID:20600111

tRNA (guanine(37)-N1)-methyltransferase activity (molecular function, GO:0052906)
- trm5b: enables, IDA PMID:15165845

tRNA (guanine(6)-N2)-methyltransferase activity (molecular function, GO:0160117)
- trm14: enables, EXP PMID:21693558

tRNA (guanine) methyltransferase activity (molecular function, GO:0016423)
- trm14: enables, IDA PMID:21693558

tRNA methyltransferase activity (molecular function, GO:0008175)
- trmY: enables, IDA PMID:22274954; enables, IDA PMID:22274953

tRNA uridine(34) acetyltransferase activity (molecular function, GO:0106261)
- MJ1136 (tRNA uridine(34) acetyltransferase): enables, ISS

thiamine pyrophosphate binding (molecular function, GO:0030976)
- comE: enables, IDA PMID:10940029

threonine-tRNA ligase activity (molecular function, GO:0004829)
- thrS: enables, IDA PMID:15240874

thymidylate synthase activity (molecular function, GO:0004799)
- MJ0757: enables, IDA PMID:10426953

transferase activity, transferring alkyl or aryl (other than methyl) groups (molecular function, GO:0016765)
- taw2: enables, IDA PMID:19717466

transketolase or transaldolase activity (molecular function, GO:0016744)
- MJ1585: enables, IDA PMID:17014089

triose-phosphate isomerase activity (molecular function, GO:0004807)
- tpiA (Triosephosphate isomerase): enables, EXP PMID:17242514

type I site-specific deoxyribonuclease activity (molecular function, GO:0009035)
- MJ0124 (Putative type I restriction enzyme MjaVIIP endonuclease subunit): enables, ISS
- MJ1214 (Putative type I restriction enzyme MjaVIIIP endonuclease subunit): enables, ISS
- MJECL40 (Putative type I restriction enzyme MjaIXP endonuclease subunit): enables, ISS

type II site-specific deoxyribonuclease activity (molecular function, GO:0009036)
- MJ1199 (Putative type II restriction enzyme MjaORF1200P): enables, NAS PMID:12654995

tyrosine decarboxylase activity (molecular function, GO:0004837)
- mfnA: enables, IDA PMID:15715981

uroporphyrin-III C-methyltransferase activity (molecular function, GO:0004851)
- cobA (Uroporphyrinogen-III C-methyltransferase): enables, ISS

zinc ion binding (molecular function, GO:0008270)
- hacB: enables, IDA PMID:20170198
- tfs: enables, ISS
- fucA: enables, ISS
